Organism: Caenorhabditis elegans
Source: WormEnrichr library GO Biological Process AutoRIF
Set type: genes linked to the term through PubMed papers that mention both

Genes (64):
- adr-2 (Double-stranded RNA-specific adenosine deaminase adr-2)
- AH9.1 (putative G-protein coupled receptor AH9.1)
- alg-1 (Protein argonaute-1)
- C25G6.3 (AMP-dependent synthetase/ligase domain-containing protein)
- ccf-1 (CCR4-NOT transcription complex subunit 7)
- cdk-1 (Cyclin-dependent kinase 1)
- cgh-1 (ATP-dependent RNA helicase cgh-1)
- cpb-1 (Cytoplasmic polyadenylation element-binding protein 1)
- cpb-3 (Cytoplasmic polyadenylation element-binding protein 3)
- cyn-9 (Peptidyl-prolyl cis-trans isomerase 9)
- daf-4 (Cell surface receptor daf-4;Serine/threonine-protein kinase receptor;receptor protein serine/threonine kinase)
- daf-7 (Dauer larva development regulatory growth factor daf-7)
- daz-1 (DAZ protein 1)
- der-2 (Derlin-2)
- dlk-1 (Mitogen-activated protein kinase kinase kinase dlk-1)
- egg-1 (LDL receptor repeat-containing protein egg-1)
- eng-1 (mannosyl-glycoprotein endo-beta-N-acetylglucosaminidase)
- F15E6.3 (Glycine-rich cell wall structural protein)
- fbf-2 (Fem-3 mRNA-binding factor 2)
- fem-3 (Sex-determination protein fem-3)
- fog-1 (RRM domain-containing protein)
- gld-1 (Female germline-specific tumor suppressor gld-1)
- gld-2 (Poly(A) RNA polymerase gld-2;polynucleotide adenylyltransferase)
- gld-3 (Defective in germ line development protein 3)
- gld-4 (Poly(A) RNA polymerase gld-4)
- gpd-2 (Glyceraldehyde-3-phosphate dehydrogenase 2)
- gpd-3 (Glyceraldehyde-3-phosphate dehydrogenase 3)
- hsp-16.2 (Heat shock protein hsp-16.2;SHSP domain-containing protein)
- hsp-16.41 (Heat shock protein Hsp-16.41)
- hsp-16.49 (Heat shock protein Hsp-16.48/Hsp-16.49)
- hsp-75 (Histidine kinase/HSP90-like ATPase domain-containing protein)
- K02D10.1 (Glycerol-3-phosphate phosphatase;Putative NipSnap protein K02D10.1)
- K07C5.2 (NADP-dependent oxidoreductase domain-containing protein)
- lin-14 (Protein lin-14)
- lin-41 (Protein lin-41)
- meg-1 (Protein meg-1)
- mrpl-36 (Ribosomal protein)
- myo-3 (Myosin-3)
- ndus-8 (putative NADH dehydrogenase)
- neg-1 (Negative Effect on Gut development)
- nhl-2 (B box-type domain-containing protein)
- oma-1 (CCCH-type zinc finger protein oma-1)
- oma-2 (CCCH-type zinc finger protein oma-2)
- pab-1 (Polyadenylate-binding protein)
- pfs-2 (pre-mRNA 3' end processing protein pfs-2)
- pos-1 (RNA-binding protein pos-1)
- pup-2 (PAP-associated domain-containing protein)
- R151.10 (uncharacterized protein)
- R151.8 (Myb-like domain-containing protein)
- rbpl-1 (E3 ubiquitin-protein ligase RBBP6)
- rnp-8 (RRM domain-containing protein)
- ser-2 (G-protein coupled receptors family 1 profile domain-containing protein;Tyramine receptor Ser-2)
- ser-5 (G-protein coupled receptors family 1 profile domain-containing protein)
- skn-1 (BZIP domain-containing protein;Protein skinhead-1)
- spn-4 (RRM domain-containing protein)
- ssup-72 (RNA polymerase II subunit A C-terminal domain phosphatase ssup-72)
- suf-1 (Suppressor of forked domain-containing protein)
- sup-12 (RRM domain-containing protein)
- sydn-1 (Synaptic defective enhancer 1)
- tra-2 (Sex-determining transformer protein 2)
- unc-44 (AO66 ankyrin;Ankyrin-2;Trans-sialidase;UNC-44;ZU5 domain-containing protein)
- unc-54 (Myosin-4)
- unc-60 (Actin-depolymerizing factor 2)
- vig-1 (Hyaluronan/mRNA-binding protein domain-containing protein)

Gene set: mRNA polyadenylation (GO:0006378)
